Cell type: Basal cell, Prostate, Prostate Cancer
Species: Homo sapiens
Database: CellMarker 2.0
Cell Ontology: CL:0000646
Papers: A mouse prostate cancer model induced by Hedgehog overexpression. Journal of biomedical science 2005 (PMID 16374524) | [Value of new prostate cancer markers: alpha methylacyl CoA racemase (P504S) and p63]. Progres en urologie : journal de l'Association francaise d'urologie et de la 2006 (PMID 16459672) | GOLPH2 protein expression as a novel tissue biomarker for prostate cancer: implications for tissue-based diagnostics. British journal of cancer 2008 (PMID 18781151) | False positive labeling of prostate cancer with high molecular weight cytokeratin: p63 a more specific immunomarker for basal cells. The American journal of surgical pathology 2008 (PMID 18813120) | [Establishment of a xenograft model of human prostate cancer in mouse]. Zhonghua yi xue za zhi 2010 (PMID 21029631) | 4FISH-IF, a four-color dual-gene FISH combined with p63 immunofluorescence to evaluate NKX3.1 and MYC status in prostate cancer. The journal of histochemistry and cytochemistry : official journal of the 2013 (PMID 23640976) | ETS (E26 transformation-specific) up-regulation of the transcriptional co-activator TAZ promotes cell migration and metastasis in prostate cancer. The Journal of biological chemistry 2017 (PMID 28408625) | Prostate luminal progenitor cells: from mouse to human, from health to disease. Nature reviews. Urology 2022 (PMID 35079142)
Tissue: Prostate
Condition: Prostate Cancer

Marker genes (8):
- CASP3 (caspase 3): reported as SCA-1; review (PMID 35079142)
- CKAP4 (cytoskeleton associated protein 4): experiment (PMID 16374524, 16459672, 18781151, 18813120, 21029631, 23640976)
- ITGA6 (integrin subunit alpha 6): reported as CD49f; review (PMID 35079142)
- KRT15 (keratin 15): experiment (PMID 35322584)
- KRT5 (keratin 5): experiment (PMID 35322584)
- TACSTD2 (tumor associated calcium signal transducer 2): reported as TROP2; review (PMID 35079142)
- TAFAZZIN (tafazzin, phospholipid-lysophospholipid transacylase): reported as TAZ; experiment (PMID 28408625)
- TP63 (tumor protein p63): experiment (PMID 35322584)
